GO term: ubiquitin-like modifier activating enzyme activity
Species: Escherichia coli K-12
Database: Gene Ontology annotations
Description: Catalysis of the activation of small proteins, such as ubiquitin or ubiquitin-like proteins, through the formation of an ATP-dependent high-energy thiolester bond.
Identifier: GO:0008641
Parent terms: is a ligase activity, forming carbon-sulfur bonds; is a catalytic activity, acting on a protein; is a ATP-dependent activity
Aspect: molecular function
Evidence codes: IEA electronic annotation

Genes annotated directly (3):
- moeB (molybdopterin-synthase adenylyltransferase): enables, IEA
- tcdA (tRNA threonylcarbamoyladenosine dehydratase): enables, IEA
- thiF (sulfur carrier protein ThiS adenylyltransferase): enables, IEA
